Organism: Homo sapiens
Source: miEAA, miRPathDB GO Biological process mature

microRNAs (1):
hsa-miR-9-5p

microRNA set: elastic fiber assembly
